# limb joint morphogenesis

Organism: Mus musculus
Source: Gene Ontology annotations
Aspect: biological process
Evidence codes: IMP mutant phenotype; ISS sequence or structural similarity

The process in which the anatomical structures of a limb joint are generated and organized. A limb joint is a flexible region that separates the rigid sections of a limb to allow movement in a controlled manner.

Genes annotated directly (5):
- Errfi1 (ERBB receptor feedback inhibitor 1): acts upstream of or within, IMP PMID:24550287
- Col6a1 (collagen, type VI, alpha 1): acts upstream of or within, IMP PMID:22448243
- Ext1 (exostosin glycosyltransferase 1): acts upstream of or within, IMP (part of limb development) PMID:20404326
- Col3a1 (collagen, type III, alpha 1): involved in, IMP PMID:31655293
- Sulf1 (sulfatase 1): involved in, ISS

Further genes annotated to more specific terms (3):
Ctnnb1, Osr1, Osr2

Identifier: GO:0036022
Parent terms: is a anatomical structure morphogenesis; part of limb morphogenesis
Child terms with annotated genes: embryonic skeletal limb joint morphogenesis (3)
